# RSF complex

Organism: Homo sapiens
Source: miEAA, miRPathDB GO Cellular component mature

microRNAs (2):
hsa-miR-766-3p, hsa-miR-493-5p
